# Fem1c

Organism: Mus musculus
Source: miEAA, NPInter mature

microRNAs (16):
mmu-miR-106a-5p mmu-miR-106b-3p mmu-miR-141-3p mmu-miR-17-3p mmu-miR-183-3p mmu-miR-200a-3p mmu-miR-20a-3p mmu-miR-20b-3p mmu-miR-291a-3p mmu-miR-294-3p mmu-miR-295-3p mmu-miR-302a-3p mmu-miR-302b-3p mmu-miR-302d-3p mmu-miR-6383 mmu-miR-93-3p
